Transcription factor: REC8 (Rec8p)
Species: Saccharomyces cerevisiae
Database: TFLink, small- and large-scale evidence

Targets (71):
MRPL38, CCE1, OSH6, GIM4, BET5, RTT109, ECT1, ELO2, EMC6, FLO1, MRPL39, NIC96, OSH7, TRX3, SET4, MET14, LSP1, RPS11A, RHO2, PRP18, COX7, AAC3, LEU1, ERG26, DAD1,
ERP2, FCY21, LOC1, POF1, ECM15, PAU9, TFC3, RRP6, URM1, ULA1, IRC22, TY1B-MR1, SNF8, AVT1, RPN11, SRL4, PMP3, SIR2, COX16, TIM9, RPL38, BLI1, CIT3, PHM6, RMD5,
RER1, TFG2, NOC3, RPL19A, CTR2, ATP20, HXT17, ATG10, NUP60, LYS21, SYS1, NOP53, RVS161, IMD2, ACM1, CBP6, MIC27, HMS1, HSH49, RPL14A, TY1A-MR1
